# MP_TRANSPOSITION_OF_GREAT_ARTERIES

Organism: Mus musculus
Source: MSigDB 2026.2.Mm, Mammalian Phenotype Ontology

cardiovascular structural anomaly in which the aorta arises from the right ventricle while the pulmonary artery arises from the left ventricle

Members (46):
- Mosmo (modulator of smoothened)
- Prickle1 (prickle planar cell polarity protein 1)
- Ccdc39 (coiled-coil domain containing 39)
- Dnah11 (dynein, axonemal, heavy chain 11)
- Dnah5 (dynein, axonemal, heavy chain 5)
- Smad6 (SMAD family member 6)
- B9d2 (B9 protein domain 2)
- Psme4 (proteasome (prosome, macropain) activator subunit 4)
- Brd2 (bromodomain containing 2)
- Lefty2 (left-right determination factor 2)
- Patz1 (POZ (BTB) and AT hook containing zinc finger 1)
- Mmp21 (matrix metallopeptidase 21)
- Dvl2 (dishevelled segment polarity protein 2)
- Pitx2 (paired-like homeodomain transcription factor 2)
- Pcsk5 (proprotein convertase subtilisin/kexin type 5)
- Dnaaf4 (dynein axonemal assembly factor 4)
- Cers1 (ceramide synthase 1)
- Mks1 (MKS transition zone complex subunit 1)
- Hspg2 (perlecan (heparan sulfate proteoglycan 2))
- Acvr2b (activin receptor IIB)
- Foxj1 (forkhead box J1)
- Nodal (nodal growth differentiation factor)
- Ror2 (receptor tyrosine kinase-like orphan receptor 2)
- Cep290 (centrosomal protein 290)
- Ednra (endothelin receptor type A)
- Tbc1d32 (TBC1 domain family, member 32)
- Smad7 (SMAD family member 7)
- Sec24b (SEC24 homolog B, COPII coat complex component)
- Anks6 (ankyrin repeat and sterile alpha motif domain containing 6)
- Nrp1 (neuropilin 1)
- Rere (arginine glutamic acid dipeptide (RE) repeats)
- Sh3pxd2a (SH3 and PX domains 2A)
- Cfc1 (cryptic, EGF-CFC family member 1)
- Luzp1 (leucine zipper protein 1)
- Bicc1 (BicC family RNA binding protein 1)
- Tgfbr3 (transforming growth factor, beta receptor III)
- Megf8 (multiple EGF-like-domains 8)
- Sinhcaf (SIN3-HDAC complex associated factor)
- H13 (histocompatibility 13)
- Drc1 (dynein regulatory complex subunit 1)
- Zic3 (zinc finger protein of the cerebellum 3)
- Lefty1 (left right determination factor 1)
- Invs (inversin)
- Kat6a (K(lysine) acetyltransferase 6A)
- Rpgrip1l (Rpgrip1-like)
- Pnn (pinin)

Exact source: MP:0004110
